Organism: Homo sapiens
Source: miEAA, NPInter mature

microRNAs (20):
hsa-miR-1306-3p hsa-miR-149-3p hsa-miR-181a-3p hsa-miR-181b-5p hsa-miR-181c-3p hsa-miR-181d-5p hsa-miR-374c-5p hsa-miR-378a-5p hsa-miR-378b hsa-miR-378c hsa-miR-378d hsa-miR-378e hsa-miR-378f hsa-miR-378h hsa-miR-378i hsa-miR-422a hsa-miR-4262 hsa-miR-532-3p hsa-miR-655-3p hsa-miR-7-2-3p

microRNA set: SRSF5
